Disease: Necrotizing soft tissue infection
Species: Homo sapiens
Database: DisGeNET, all sources
UMLS: C2732890
Class: Disease or Syndrome

Score below 0.1, mostly text-mined (6):
CRP, ELANE, GAST, GALNS, PTX3, PAGR1
